Organism: Mus musculus
Source: Alliance of Genome Resources curated wild-type expression
Aspect: anatomical structure

Genes expressed here (9):
- Fgfr1 (fibroblast growth factor receptor 1): (TS24, RNA in situ) PMID:22328578; (TS24, RNA in situ) PMID:19815519
- Col1a1 (collagen, type I, alpha 1): (TS24, RNA in situ) PMID:22328578
- Fgfr2 (fibroblast growth factor receptor 2): (TS24, RNA in situ) PMID:22328578; (TS24, RNA in situ) PMID:19815519; 1 more
- Runx2 (runt related transcription factor 2): (TS22, RNA in situ) PMID:18514492; (TS23, RNA in situ) PMID:18514492
- Shox2 (SHOX homeobox 2): (TS23, RNA in situ) PMID:18514492
- Pthlh (parathyroid hormone-like peptide): (TS27, knock-in reporter) PMID:38058151
- Bglap2 (bone gamma-carboxyglutamate protein 2): (TS28, RNA in situ) PMID:18514492
- Bglap (bone gamma carboxyglutamate protein): (TS28, RNA in situ) PMID:18514492
- Zfp445 (zinc finger protein 445): (TS24, RNA in situ) PMID:19815519

Structure: mandibular fossa
Identifier: EMAPA:38132
Parent terms: part of temporal bone squamous part
